# hsa-miR-3129-5p

Organism: Homo sapiens
Source: Harmonizome dataset TargetScan Predicted Nonconserved microRNA Targets
Set type: microRNA
Association: target gene-microRNA associations predicted using nonconserved miRNA seed sequences
Measurement: association by computational motif search

Genes (215):
FDX1 SYNPO2 CDNF DNHD1 PROSER1 NLRP1 CYB5R4 PCDH11X RP1 ADAM22 MS4A7 RUFY4 STARD9 APLF GORAB NRBP2 PTPRZ1 AMZ2 CD1C YES1 TMEM220 PCDH7 LPAR5 PTGR2 WFDC8
GPAT3 MAB21L3 PIGB FCGR3A CTNNA2 KCNAB1 RNFT1 RAPGEF4 UBR2 UBQLN1 SLC44A5 ZNF227 DPYD TESMIN FCGR3B EPG5 NRIP1 TMEM107 MYO5B HSF5 SRD5A3 TCAF2 MTARC1 SPG7 MEDAG
GIP SGK2 SMIM8 IMP3 DOLPP1 PIGA ADTRP CYP1B1 ATP6V1C2 CETN3 TWNK FGFR1OP2 EOGT HSDL1 KIF5C UTP20 TMEM106B PIP5K1B SPIRE1 ZNF174 CCDC88C WDR36 RAB3D COG7 GPR37
FAM234B CHMP5 SH3GLB1 EIF1AX DPAGT1 EPHA1 RUNDC1 KLLN EFCAB13 THAP2 ZNF81 NF1 ZSCAN30 TAF2 SLC25A46 SETD4 TM2D2 CISD2 RABGGTB HVCN1 TMED5 IMMT PCDHB12 CCSAP SUSD3
TRIM5 SFTPB UBXN2B NCOA4 DSCC1 TCIM KAZN NTNG1 VPS33A C19orf12 DOK5 MAP3K4 NINL FAM20B KCNH2 TAFA4 ARHGAP21 NIBAN1 GCSH HAT1 PTPRC CLDN8 SLC16A12 SEPTIN14 ERO1A
VLDLR KCTD7 BPIFC WHAMM MB21D2 ARG2 RAD9A CCNY SLC4A5 DARS1 DIMT1 PDE3B GATC ASAP2 TEPSIN PTER CLEC12B KDM3A LINC02872 KCNJ13 GPR160 GLT8D2 CNEP1R1 CYP24A1 ZNF776
SPMIP2 DNAJA4 BCL2L13 PLIN1 ZNF71 OPN5 OGFRL1 RAB6C KIF3A KHDC4 PRKCI ZC3H14 NTRK2 TRIM4 BCAR3 FAM110C ERAP1 DBT TMPRSS4 MPL THAP9 PHKA1 UPF2 PRKCB FAXC
MUC7 DMRT1 MRFAP1 FLVCR1 RAB6D SLFN11 GCNT2 ZCCHC17 ZNF441 COBLL1 SYT16 ZDHHC11 TMEM25 MYOZ2 CLXN EMCN JAGN1 ASTN1 HGF ZBTB10 OSTM1 KIDINS220 SRP19 SPRED1 DYNAP
C9orf72 GPATCH3 IPCEF1 PALM2AKAP2 SLC22A15 AVPI1 SAMTOR AGL TBC1D12 PRIMA1 DELE1 SRA1 SEMA3C DRD1 HECTD2

Link: http://www.targetscan.org/cgi-bin/targetscan/vert_70/targetscan.cgi?mirg=hsa-miR-3129-5p
